Organism: Canis lupus familiaris
Source: Gene Ontology annotations
Aspect: biological process
Evidence codes: IBA biological aspect of ancestor; IEA electronic annotation

Genes annotated directly (2):
- RNF5 (ring finger protein 5): involved in, IBA
- TBC1D12 (TBC1 domain family member 12): involved in, IBA

Genes annotated directly: involved in, IEA (5):
- C9orf72 (C9orf72-SMCR8 complex subunit)
- CHEK2 (checkpoint kinase 2)
- IFT20 (intraflagellar transport 20)
- MTOR (mechanistic target of rapamycin kinase)
- PIKFYVE (phosphoinositide kinase, FYVE-type zinc finger containing)

Further genes annotated to more specific terms (20):
FEZ2, SMCR8, PHF23, MTM1, NUPR1, TMEM39A, RALB, ATM, PINK1, SCFD1, ATG2A, SNX18, TRIM32, LRRK2, PIP4K2B, WIPI1, LRSAM1, SNX7, SNX4, PIP4K2A

GO term: regulation of autophagosome assembly
Any process that modulates the frequency, rate or extent of autophagosome assembly.
Identifier: GO:2000785
Synonyms: regulation of autophagic vacuole assembly; regulation of autophagosome biosynthesis; regulation of autophagosome formation
Parent terms: is a regulation of vacuole organization; is a regulation of organelle assembly
Regulates: regulates autophagosome assembly
Child terms with annotated genes: negative regulation of autophagosome assembly (9); positive regulation of autophagosome assembly (12)
